mevalonic aciduria
Xenopus tropicalis, Alliance of Genome Resources disease annotations

A peroxisomal disease that is characterized by cortical atrophy, microcephaly, dysmorphic facies, muscular hypotonia and intellectual disability and has material basis in mutation in the MVK gene that results in deficiency of mevalonate kinase and impaired cholesterol. biosynthesis.

Identifier: DOID:0050452
Synonyms: DEFICIENCY OF MEVALONATE KINASE; HIDS; MEVA; mevalonate kinase deficiencies; mevalonate kinase deficiency; mevalonicaciduria
Parent terms: is a Hypergammaglobulinemia; is a Metabolic Brain Diseases, Inborn; is a Hereditary Autoinflammatory Diseases; is a peroxisomal disease
Evidence codes: IEA electronic annotation

Associated genes (5):
- tnf (tumor necrosis factor): marker via orthology, IEA based on TNF (Hsa)
- crp.2 (C-reactive protein, pentraxin-related, gene 2): marker via orthology, IEA based on CRP (Hsa)
- crp.1 (C-reactive protein, pentraxin-related, gene 1): marker via orthology, IEA based on CRP (Hsa)
- apcs.2 (amyloid P component, serum, gene 2): marker via orthology, IEA based on CRP (Hsa)
- apcs.3 (amyloid P component, serum gene 1): marker via orthology, IEA based on CRP (Hsa)
